regulation of smooth muscle cell proliferation
Homo sapiens, Gene Ontology annotations

Any process that modulates the frequency, rate or extent of smooth muscle cell proliferation.

Identifier: GO:0048660
Synonyms: regulation of SMC proliferation
Parent terms: is a regulation of cell population proliferation
Regulates: regulates smooth muscle cell proliferation
Child terms with annotated genes: positive regulation of smooth muscle cell proliferation (92); negative regulation of smooth muscle cell proliferation (67); regulation of vascular associated smooth muscle cell proliferation (89)
Aspect: biological process
Evidence codes: IDA direct assay; IEA electronic annotation; IMP mutant phenotype; TAS traceable author statement

Genes annotated directly (10):
- PDE1A (phosphodiesterase 1A): involved in, IEA
- CTNNB1 (catenin beta 1): involved in, IMP PMID:17122440
- TCF7L2 (transcription factor 7 like 2): involved in, IMP PMID:17122440
- NPPC (natriuretic peptide C): involved in, IEA
- ELN (elastin): involved in, TAS PMID:9607766
- PRKDC (protein kinase, DNA-activated, catalytic subunit): involved in, IMP PMID:25852083
- XRCC6 (X-ray repair cross complementing 6): involved in, IMP PMID:25852083
- NR4A3 (nuclear receptor subfamily 4 group A member 3): involved in, IDA PMID:25852083
- TACR1 (tachykinin receptor 1): involved in, IEA
- XRCC5 (X-ray repair cross complementing 5): involved in, IMP PMID:25852083

Further genes annotated to more specific terms (151):
ACE2 ADAMTS1 ADIPOQ AIF1 AKT1 ANG APLN APOD APOE BMP2 BMP4 BMPR1A BMPR2 CCL5 CCN4 CDH13 CDKN1A CDKN1B CNN1 CTNNBIP1 CX3CL1 CYBA DDR2 DNMT1 EDN1
EFEMP2 ELANE EREG ERN1 FGF2 FGF9 FGFR2 FOXJ2 FOXP1 GJA1 GNAI2 GPER1 GSTP1 HBEGF HDAC1 HES5 HMOX1 HPGD HTR1B ID2 IFNG IGF1 IGFBP3 IGFBP5 IL10
IL12A IL12B IL13 IL18 IL6 IL6R IRAK1 IRAK4 ITGA2 ITGB3 JAK2 JUN KLF4 LDLRAP1 MAP3K7 MDM2 MEF2C MEF2D MFN2 MIR1-1 MIR1298 MIR130A MIR133A1 MIR135B MIR137
MIR140 MIR143 MIR145 MIR146A MIR15A MIR17 MIR182 MIR185 MIR208A MIR20A MIR21 MIR214 MIR221 MIR222 MIR223 MIR26A1 MIR27A MIR27B MIR301A MIR339 MIR34A MIR362 MIR424 MIR448 MIR4632
MIR499A MIR503 MIR638 MIR665 MIR96 MMP2 MMP9 MNAT1 MYB MYD88 MYOCD NDRG4 NOTCH3 NOX1 NPR1 NPY5R OGN P2RY6 PAK1 PDCD4 PDGFB PDGFD PDGFRB PHB1 PIK3CA
PIK3R1 PPARD PPARG PPARGC1A PRKCA PRKG1 PTEN PTGIR RBPMS2 RGCC RGS5 S1PR1 SERPINF2 SF1 SMILR SOD2 TAFA5 TERT TGFB1 TGFB3 THBS1 TNF TNFAIP3 TPM1 TRIB1
XBP1
